GO term: actin binding
Species: Saccharomyces cerevisiae S288C
Database: Gene Ontology annotations
Description: Binding to monomeric or multimeric forms of actin, including actin filaments.
Identifier: GO:0003779
Parent terms: is a cytoskeletal protein binding
Child terms with annotated genes: actin monomer binding (3); actin filament binding (34)
Aspect: molecular function
Evidence codes: IBA biological aspect of ancestor; IDA direct assay; IEA electronic annotation; IMP mutant phenotype; IPI physical interaction; NAS non-traceable author statement

Genes annotated directly (9):
- AIP1 (Aip1p): enables, IDA (part of actin filament depolymerization; occurs in actin cortical patch) PMID:10366597; IPI with ACT1 PMID:7719850; IEA
- BUD6 (formin-mediated actin nucleation enhancer): enables, IDA PMID:7719850; IDA PMID:9247651
- DLD2 (D-lactate dehydrogenase): enables, IMP PMID:15158445
- GCS1 (GTPase-activating protein GCS1): enables, IDA PMID:10069805
- LAS17 (actin-binding protein LAS17): enables, IDA PMID:10512884; IDA PMID:23290554; IPI with ACT1 (has input ACT1) PMID:23290554; IMP PMID:27637067; 2 more
- PLP2 (Plp2p): enables, IDA PMID:19501098; IMP PMID:19501098
- SRV2 (adenylate cyclase-binding protein): enables, IDA PMID:19201756; IEA; IBA
- SSK2 (mitogen-activated protein kinase kinase kinase SSK2): enables, IDA (part of cellular hyperosmotic response) PMID:12181352
- VRP1 (Vrp1p): enables, IPI with ACT1 (has input ACT1) PMID:9412475; IEA

Genes annotated directly: enables, IEA (9):
BNI1, AIM7, ABP1, BNR1, CAP2, PFY1, SLA2, COF1, TWF1

Genes annotated directly: enables, IBA (4):
- YER158C (uncharacterized protein)
- BNI4 (Bni4p)
- VPS16 (tethering complex subunit VPS16)
- AFR1 (Afr1p)

Complexes and other annotated entities (7):
- Actin-related protein 2/3 complex: enables, NAS PMID:15485833
- Myosin class I complex, MYO3 variant: enables, NAS PMID:16824951
- Myosin class I complex, MYO5 variant: enables, NAS PMID:16824951
- Myosin class II complex: enables, NAS PMID:15210731
- Myosin class V complex, MYO2 variant: enables, NAS PMID:11381095
- Myosin class V complex, MYO4 variant: enables, NAS PMID:11381095
- RVS161 (amphiphysin-like protein RVS161): enables, IDA PMID:20610658

Further genes annotated to more specific terms (27):
- ABP140 (tRNA(Thr) (cytosine(32)-N(3))-methyltransferase)
- AIM21 (Aim21p)
- ARC18 (Arc18p)
- ARC19 (Arc19p)
- ARC35 (Arc35p)
- ARP2 (actin-related protein 2)
- ARP3 (actin-related protein 3)
- BSP1 (Bsp1p)
- CAP1 (Cap1p)
- CRN1 (coronin)
- HOF1 (formin-binding protein HOF1)
- IQG1 (Iqg1p)
- LSB3 (Lsb3p)
- MYO1 (myosin 1)
- MYO2 (myosin 2)
- MYO4 (myosin 4)
- SAC6 (fimbrin)
- SCP1 (Scp1p)
- TDA2 (Tda2p)
- TEF1 (translation elongation factor EF-1 alpha)
- TEF2 (translation elongation factor EF-1 alpha)
- TPM1 (tropomyosin TPM1)
- TPM2 (tropomyosin TPM2)
- VPS1 (dynamin-like GTPase VPS1)
- YIH1 (Yih1p)
- YSC84 (Ysc84p)
- ZIP1 (Zip1p)
